Transcription factor: ZNF485 (zinc finger protein 485)
Species: Homo sapiens
Database: ChEA3 tissue library, colon
Content: genes co-expressed with the factor in samples of this tissue

Co-expressed genes (300):
DBR1 TWF1P1 ZNF92 RP11-728K20.1 RP11-342M1.6 HSF2 MSH4 TTC41P SUPV3L1 CDKL4 ZBTB11 SPATA31H1 TMEM38A CFAP53 ZNF77 CFAP161 PALS2 HSPA4 CCDC138 ADAM5 CFAP45 LRRC8E TAF4B PCDHAC1 CTD-3105H18.4
RP11-125O5.2 FNIP1 AMD1 GS1-124K5.2 RP11-1035H13.3 RHOT1P3 IFNWP2 ANKRD26P1 CCNB1IP1P1 RPSAP61 OR2C1 RP11-849F2.7 ZNF878 KRTDAP ULBP3 DNAH10 SNX16 THAP9 DNA2 CCDC62 AP000438.4 RBBP5 HAUS6P1 AC107982.4 RNF148
RFPL3S ZNF124 SPATA22 SLC22A10 SREK1IP1 SLCO1B7 ZNF286B SLC22A16 NUP210L MEX3C TMEM81 DCDC2C RANBP6 DIS3 C20orf173 IL31 TEKT3 CCSAP AC109829.1 RP11-355O1.7 AC098592.6 VN1R11P FANCB SLC25A20P1 SPINK8
ANKRD31 TXNL4B NUTM2E RSL1D1 GUCY2D ZNF286A DCT B3GNT4 FNDC7 PRX TEX10 KATNA1 ZNF184 CCNT1 CCDC121 KCNJ4 TNFRSF10D GTF2B ATP6V1E1P1 GPR156 RLF SLCO1B1 RP3-477O4.5 ZNF410 DIPK2A
ALLC HSP90AA6P MED6 CTB-164L20.1 NUP35 HNRNPCP1 CCNC ZNF563 CATSPERD EEF1A1P4 RP11-113K21.3 RPS27P29 ERCC6L SMG1P2 RRN3 CTD-2184D3.1 B3GALNT2 ARL13B EEF1A1P9 YWHAQP7 DNAH10OS FANCM RP5-1021I20.4 ZNF597 PPP4R2
ZBTB35 SLC25A52 TPTE2 CFAP43 HACD3 RP11-644F5.15 SPAG6 FBXO33 GAGE10 ABCE1 VHLL RP11-723O4.3 PMS2P6 EIF4BP7 RP11-849F2.10 CRYBA1 ASB10 H3C6 RPSAP52 ATP5F1EP2 PLD6 RSL24D1 HIPK4 KLHL15 MGME1
CTD-3138B18.4 PSD2 IFNA12P ZNF143 RP11-102M11.1 CCDC126 ADCY10 TUBA3GP INTS2 ZSCAN12P1 DNAI2 NUTM2F WDR49 GATC RCL1 FASTKD2 FABP12 TIGD3 RPL17P22 OBI1 RP11-29H23.6 RNF32 ZNF670 OOSP1 MEMO1
RPL26 ENDOU WDR89 MEIOB IFITM10 TIPIN DNAJA1 AC004381.6 FBXW10B PSMC6 RP11-174O3.1 RSPH10B2 ZBBX CDK7 SMARCA5 CPSF2 AL590763.5 APPBP2 PRKCI CEP76 CDKL3 DLX2 IRX2 CEP44 DDX6
RP11-178C3.1 RP11-29H23.5 CD55 SMU1 PCDHA1 GRK4 RLIG1 AC024937.2 RP4-791K14.2 RP11-582E3.4 SLC10A5P1 PLLP PTENP1 DPY19L1P2 SPMAP1 RP11-723O4.6 MATCAP2 KRT18P17 LRRC37A15P LGALS16 RPL23AP7 DRC11L TBC1D15 LRRC8B CTSLP6
CTSLP1 GPR19 ZSCAN21 TRMT5 EVPLL RPL6 SAMD8 SLC7A5P1 SPTY2D1 HAT1 SLC6A3 RPL32P29 LCA5 GUCY1B2 RPF2 NOC3L SCN11A CTB-60E11.11 DNAJC2 NUP58 TFAMP1 TBK1 NKIRAS1 ALOXE3 RP11-1E1.2
GUSBP1 PEX12 HSPA4L RSPH10B AC090286.2 AASDH RP11-147I3.1 ZNF425 SKA2 RPL4 NUP37 BFSP1 SLC6A13 VRK1 CPLX4 PPAT AK6 SYCP2L CFAP96 RPS15AP18 ZNF473 PKDREJ ACTR6 LIN54 STPG4
CCDC77 GOLGA6A HBS1L GHC-602D8.2 CNBD2 RP11-256K7.1 PAPOLB CSTF3 ZBTB46 PCDHA8 HSPD1P10 RPL22L1 IQCC SEH1L KCNB2 PCDHA13 RPS18 SLC22A24 CITED1 FKBP14 TFRC HOMER1 CATSPERT RP11-434D2.11 RPSAP53
